# abnormal azygos vein morphology

Organism: Mus musculus
Source: Mouse Genome Informatics, Mammalian Phenotype annotations of single-gene genotypes

any structural anomaly of the unpaired vein which in humans arises from the right ascending lumbar vein or the vena cava, enters the thorax through the aortic orifice in the diaphragm, and terminates in the superior vena cava; unlike humans, mice have a single and left-sided azygos vein that develops from the paired embryonic cardinal venous system and drains most of the right and left thoracic walls into the left anterior vena cava

Genes whose perturbation gives this phenotype (4):
- Cfc1 (cryptic, EGF-CFC family member 1): Cfc1<tm1Mms>/Cfc1<tm1Mms> PMID:10521397
- Pitx2 (paired-like homeodomain transcription factor 2): Pitx2<tm1Hmd>/Pitx2<tm1Hmd> PMID:16835440
- Lefty1 (left right determination factor 1): Lefty1<tm1Hmd>/Lefty1<tm1Hmd> PMID:9708731
- Drc1 (dynein regulatory complex subunit 1): Drc1<b2b1654Clo>/Drc1<b2b1654Clo>

Further genes annotated to more specific terms (14):
Anks6, B9d2, Cfap45, Cfap53, Chtop, Dhx35, Dnaaf11, H13, Npat, Pdzk1, Rpgrip1l, Setd5, Sh3pxd2a, Tcf7l2

Identifier: MP:0011569
Synonyms: abnormal vena azygos morphology
Parent terms: is a abnormal vein morphology
Child terms with annotated genes: abnormal azygos vein topology (6); symmetric azygos veins (11)
